3-methylcholanthrene
Homo sapiens, DSigDB

Evidence: PubChem bioassay activity

Targets (7):
- ESR1 (estrogen receptor 1): ER Potency (uM) 0.357952 uM; Potency 0.546 uM; Potency 6.178 uM
- HSPB1 (heat shock protein family B (small) member 1)
- MAPT (microtubule associated protein tau): Potency 15.8489 uM
- NFE2L2 (NFE2 like bZIP transcription factor 2): Ratio Potency (uM) 1.04831 uM; Potency 1.2222 uM; Potency 2.169 uM
- AHR (aryl hydrocarbon receptor): AhR Potency (uM) 0.401629 uM; Potency 0.4866 uM; Potency 8.9125 uM
- AR (androgen receptor): AR Potency (uM) 0.172647 uM
- THRB (thyroid hormone receptor beta): Potency 44.6684 uM
